Organism: Mus musculus
Source: Rat Genome Database disease ontology annotations
Evidence codes: IAGP association of genotype and phenotype; ISO sequence orthology

Genes annotated directly (6):
- Acta1 (actin alpha 1, skeletal muscle): ISO from ClinVar PMID:27854218
- Elac2 (elaC ribonuclease Z 2): ISO from ClinVar PMID:28492532
- Hmgcs1 (3-hydroxy-3-methylglutaryl-Coenzyme A synthase 1): ISO from ClinVar PMID:25741868
- Ryr1 (ryanodine receptor 1, skeletal muscle): ISO from ClinVar PMID:17033962
- Selenon (selenoprotein N): IAGP from MouseDO; ISO from CTD; ISO from OMIM; 2 more
- Ttn (titin): ISO from ClinVar PMID:25741868

Disease: rigid spine muscular dystrophy 1
A congenital muscular dystrophy characterized by intrasarcoplasmic aggregates of desmin resulting in spinal rigidity, abnormal posture (limitation of neck and trunk flexure), progressive scoliosis of the spine, early marked cervico-axial muscle weakness with relatively preserved strength and function of the extremities and progressive respiratory insufficiency that has material basis in homozygous or compound heterozygous mutation in the SEPN1 gene on chromosome 1p36.
Identifier: DOID:0110633
Synonyms: classic MMD; classic multiminicore disease; classic multiminicore myopathy; CMYP3; congenital muscular dystrophy, merosin positive with early spine rigidity; congenital muscular dystrophy with rigid spine
Parent terms: is a congenital muscular dystrophy; is a autosomal recessive disease; is a scoliosis
